GO term: ceramide cholinephosphotransferase activity
Species: Arabidopsis thaliana
Database: Gene Ontology annotations
Description: Catalysis of the reaction: CDP-choline + ceramide = CMP + H+ + sphingomyelin.
Identifier: GO:0047493
Parent terms: is a phosphotransferase activity, for other substituted phosphate groups
Aspect: molecular function
Evidence codes: IBA biological aspect of ancestor

Genes annotated directly: enables, IBA (4):
- AtIPCS1 (Inositol phosphorylceramide synthase 1)
- AT1G43580 (Sphingomyelin synthetase family protein)
- AtIPCS3 (Inositol phosphorylceramide synthase 3)
- AtIPCS2 (Inositol phosphorylceramide synthase 2)
